# centriole-centriole cohesion

Organism: Xenopus laevis
Source: Gene Ontology annotations
Aspect: biological process
Evidence codes: ISS sequence or structural similarity

The cell cycle process in which the two centrioles within a centrosome remain tightly paired.

Genes annotated directly (1):
- cep44.L (centrosomal protein 44kDa L homeolog): acts upstream of or within, ISS

Identifier: GO:0010457
Parent terms: is a cell cycle process; part of centrosome cycle
